enterocyte differentiation
Danio rerio, ZFIN single-gene phenotypes, by affected structure or process

The process in which a relatively unspecialized cell acquires the specialized features of an enterocyte.

Identifier: GO:1903703
Parent terms: is a intestinal epithelial cell differentiation
Aspect: biological process

Genes whose perturbation gives this phenotype (2):
- pllp (plasmolipin): (decreased occurrence) pllp<pd1116/pd1116> ZDB-PUB-150224-2
- mib1 (MIB E3 ubiquitin protein ligase 1): (decreased occurrence) mib1<ta52b/ta52b> ZDB-PUB-150224-2
